microRNA set: FHOD3
Species: Homo sapiens
Database: miEAA, NPInter mature

microRNAs (13):
hsa-miR-374a-3p, hsa-miR-16-2-3p, hsa-miR-875-3p, hsa-miR-1243, hsa-miR-1264, hsa-miR-369-3p, hsa-miR-142-3p, hsa-miR-96-3p, hsa-miR-578, hsa-miR-4272, hsa-miR-1271-5p, hsa-miR-374b-3p, hsa-miR-1290
